Gene set: LAMB1
Species: Homo sapiens
Database: Harmonizome dataset Pathway Commons Protein-Protein Interactions
Description: laminin, beta 1. Laminins, a family of extracellular matrix glycoproteins, are the major noncollagenous constituent of basement membranes. They have been implicated in a wide variety of biological processes including cell adhesion, differentiation, migration, signaling, neurite outgrowth and metastasis. Laminins are composed of 3 non identical chains: laminin alpha, beta and gamma (formerly A, B1, and B2, respectively) and they form a cruciform structure consisting of 3 short arms, each formed by a different chain, and a long arm composed of all 3 chains. Each laminin chain is a multidomain protein encoded by a distinct gene. Several isoforms of each chain have been described. Different alpha, beta and gamma chain isomers combine to give rise to different heterotrimeric laminin isoforms which are designated by Arabic numerals in the order of their discovery, i.e. alpha1beta1gamma1 heterotrimer is laminin 1. The biological functions of the different chains and trimer molecules are largely unknown, but some of the chains have been shown to differ with respect to their tissue distribution, presumably reflecting diverse functions in vivo. This gene encodes the beta chain isoform laminin, beta 1. The beta 1 chain has 7 structurally distinct domains which it shares with other beta chain isomers. The C-terminal helical region containing domains I and II are separated by domain alpha, domains III and V contain several EGF-like repeats, and domains IV and VI have a globular conformation. Laminin, beta 1 is expressed in most tissues that produce basement membranes, and is one of the 3 chains constituting laminin 1, the first laminin isolated from Engelbreth-Holm-Swarm (EHS) tumor. A sequence in the beta 1 chain that is involved in cell attachment, chemotaxis, and binding to the laminin receptor was identified and shown to have the capacity to inhibit metastasis. [provided by RefSeq, Aug 2011] (NCBI Entrez Gene Database, 3912)
Link: http://www.ncbi.nlm.nih.gov/gene/3912
Set type: interacting protein
Association: protein-protein associations from low-throughput or high-throughput protein-protein interaction data
Measurement: association by data aggregation

Genes (169):
ACHE, ACSM2B, ACTB, AKAP8, ANTXR2, ATXN7, ATXN7L2, BAIAP2L1, BAZ1A, BCLAF1, CACNA1A, CGN, CNTRL, COIL, COL6A1, CPT1A, CSE1L, CWC15, DBN1, DDX50, DOK6, DPY30, EFTUD2, EIF2A, EIF3I,
EPS15L1, ERBIN, ESR1, ESR2, EXOSC10, EXOSC4, FBXO6, FMR1, FTSJ3, FXR2, FYN, GCC2, GFI1B, GNL3, GSN, GTF3C2, GTF3C3, GTF3C4, GTF3C5, H2BC12L, H4C6, HECW2, HNRNPCL1, HNRNPH2, HSPA1B,
HSPA8, HSPD1, ITGA6, ITGB4, KANK2, KARS1, LACTB, LAMA1, LAMA2, LAMA5, LAMC1, LAMC3, LAS1L, LIMA1, LRRC59, MED1, MED17, MED4, MIDEAS, MKI67, MLLT1, MMP14, MRPS15, MRPS22, MYBBP1A,
MYH13, MYH14, MYH4, MYH7, MYH7B, MYL6, MYLK2, MYO1C, MYO1D, NAT10, NCOA3, NEBL, NEFH, NID1, NKRF, NOLC1, NOP56, NQO1, NRIP1, OGG1, PDIA3, PELP1, PIP, PKP3, POLR1E,
POLR2E, POM121, PPRC1, PSMD12, PTCD3, PTPN23, PTPRF, PURA, PURB, PWP1, RBM10, RBM14, RBM28, RFC1, RFC2, RFC4, RIMS2, RPL10A, RPL17, RPL18A, RPL23, RPL29, RPL36AL, RPL7, RPL7A,
RPLP0, RPS11, RPS13, RPS16, RPS17, RPS18, RPS25, RPS26, RPS27L, RPS3, RPS4X, RPS9, RRP1, RRP12, RRP1B, SEMG2, SENP3, SHROOM3, SMARCA5, SMN2, SPOUT1, SPTBN2, SRRM2, STAU1, STK31,
SURF6, TGFB1, TTC21B, UBA52, UBC, UBN1, UBR3, VMAC, VPS41, WASHC4, WDR18, WNK4, ZC3H18, ZC3HAV1, ZFP91, ZFR, ZNF512B, ZNF638, ZSWIM9
